GO term: xylosyltransferase activity
Species: Macaca mulatta
Database: Gene Ontology annotations
Description: Catalysis of the transfer of a xylosyl group to an acceptor molecule, typically another carbohydrate or a lipid.
Identifier: GO:0042285
Parent terms: is a pentosyltransferase activity
Child terms with annotated genes: UDP-xylosyltransferase activity (12)
Aspect: molecular function
Evidence codes: IBA biological aspect of ancestor; IEA electronic annotation

Genes annotated directly (2):
- LARGE1 (LARGE xylosyl- and glucuronyltransferase 1): enables, IBA; IEA
- LARGE2 (LARGE xylosyl- and glucuronyltransferase 2): enables, IBA; IEA

Further genes annotated to more specific terms (10):
XXYLT1, GXYLT2, EXPH5, XYLT2, YAF2, GXYLT1, RXYLT1, XYLT1, POGLUT2, POGLUT1
